Organism: Caenorhabditis elegans
Source: Alliance of Genome Resources curated wild-type expression

Genes expressed here (1):
- pal-1 (Homeobox protein pal-1): (Nematoda Life Stage, immunohistochemistry) PMID:11133155

Structure: Cpppap
embryonic cell
Identifier: WBbt:0006395
Parent terms: is a embryonic cell
